Organism: Homo sapiens
Source: DisGeNET, all sources
Class: Disease or Syndrome

Score below 0.1, mostly text-mined (133):
IFNG, IFNA1, IFNA13, TNF, GZMB, ERVW-1, ERVK-6, ERVK-20, CDKN2A, AGFG1, IL6, IL10, PDCD1, S100A9, TLR4, TRAF1, RIPK1, DCAF1, TOX, CDK2AP2, IRF9, SUB1, RPP14, LAMTOR2, SF3B6,
TMBIM4, RPAIN, HAVCR2, H3P8, ADAR, ADM, FAS, ATP5F1B, CEACAM1, CA9, MS4A1, CD27, TNFRSF8, CD44, CD47, CDC42, CHAT, CSF2, CTLA4, CTNNB1, EGR2, EZH2, FAT1, FCER1G, FCGR2B,
FOXO3, MTOR, NR5A2, CXCR3, GRN, GYPC, HIF1A, HLA-A, IFN1@, IL2, IL7, IL7R, CXCL8, TNFRSF9, IMPDH2, CXCL10, IRF7, KRT1, SH2D1A, MBP, MYD88, NPC1, PHB1, PML, PRF1,
PSMB8, PSMB10, PTPN2, RAB5C, RAG1, CCL2, SELL, SLAMF1, SOX2, STAT1, STAT2, STAT4, HNF1A, TCF7, THBS1, TLR2, TYROBP, KDM6A, WAS, NR0B2, STX11, ADAM7, IL27RA, NR1H4, SPRY1,
UBD, YME1L1, FGL2, PRDX3, DUSP10, USP18, KDM1A, CABIN1, CD2AP, SOSTDC1, PTPN22, CD274, ICOS, SH3KBP1, IL22, FOXP3, NELFCD, IL23A, IL17D, TREM1, KRT20, CPVL, FBLIM1, GOPC, IL21,
IL33, CLEC12A, IFNLR1, IL27, VHLL, MIR31, MUPP, LINC02605

Disease: Non-arthropod borne lymphocytic choriomeningitis
UMLS: C0153014
